Organism: Homo sapiens
Source: miEAA, NPInter mature

microRNAs (1):
hsa-miR-324-3p

microRNA set: CTD-2116F7.1
